microRNA set: regulation of synaptic transmission, glutamatergic (GO:0051966)
Species: Homo sapiens
Database: miEAA, GO Annotations indirect mature

microRNAs (425):
hsa-miR-520h, hsa-miR-6823-5p, hsa-miR-4488, hsa-miR-655-5p, hsa-miR-4778-3p, hsa-miR-1237-5p, hsa-miR-4279, hsa-miR-877-3p, hsa-miR-143-5p, hsa-miR-711, hsa-miR-3150a-3p, hsa-miR-944, hsa-miR-4668-5p, hsa-miR-548ad-5p, hsa-miR-548ab, hsa-miR-204-5p, hsa-miR-138-5p, hsa-let-7d-5p, hsa-miR-6780a-3p, hsa-miR-27b-5p, hsa-miR-4716-5p, hsa-miR-4652-3p, hsa-miR-548au-5p, hsa-miR-2681-5p, hsa-miR-136-5p,
hsa-miR-147a, hsa-miR-23a-3p, hsa-let-7i-5p, hsa-miR-548e-3p, hsa-miR-653-3p, hsa-miR-548w, hsa-miR-548i, hsa-miR-7111-3p, hsa-miR-527, hsa-miR-548g-5p, hsa-miR-183-5p, hsa-miR-3919, hsa-miR-5089-5p, hsa-miR-3180-3p, hsa-miR-499a-3p, hsa-miR-548o-5p, hsa-miR-603, hsa-miR-548b-5p, hsa-let-7a-5p, hsa-miR-582-5p, hsa-miR-4276, hsa-miR-155-5p, hsa-miR-764, hsa-miR-3679-3p, hsa-miR-6856-5p,
hsa-miR-8077, hsa-miR-150-5p, hsa-miR-4253, hsa-miR-520a-5p, hsa-miR-125a-3p, hsa-miR-6832-5p, hsa-miR-4472, hsa-miR-6792-3p, hsa-miR-140-5p, hsa-miR-1225-3p, hsa-miR-20a-5p, hsa-miR-877-5p, hsa-miR-152-3p, hsa-miR-548aj-3p, hsa-miR-411-5p, hsa-miR-6814-5p, hsa-miR-129-5p, hsa-miR-519a-3p, hsa-miR-135b-5p, hsa-miR-5680, hsa-miR-524-3p, hsa-miR-6763-5p, hsa-miR-30a-5p, hsa-miR-525-5p, hsa-miR-6847-3p,
hsa-miR-541-5p, hsa-miR-7-5p, hsa-miR-6504-3p, hsa-miR-192-3p, hsa-miR-409-3p, hsa-miR-4719, hsa-miR-6816-5p, hsa-miR-6505-5p, hsa-miR-548az-5p, hsa-miR-1908-5p, hsa-miR-548t-5p, hsa-miR-4773, hsa-miR-338-3p, hsa-miR-4752, hsa-miR-30b-5p, hsa-miR-487b-3p, hsa-miR-6840-3p, hsa-miR-4694-3p, hsa-miR-3065-5p, hsa-miR-548bb-5p, hsa-miR-34a-5p, hsa-miR-4796-3p, hsa-miR-4678, hsa-miR-6890-3p, hsa-miR-106b-5p,
hsa-miR-92a-3p, hsa-miR-4485-5p, hsa-miR-548ae-5p, hsa-miR-3190-5p, hsa-miR-26b-5p, hsa-miR-8485, hsa-miR-203a-3p, hsa-miR-3155b, hsa-miR-202-3p, hsa-miR-20b-5p, hsa-miR-106a-5p, hsa-miR-548c-5p, hsa-miR-367-5p, hsa-miR-4433a-5p, hsa-miR-6070, hsa-miR-130a-3p, hsa-miR-10a-5p, hsa-miR-548j-5p, hsa-miR-301b-3p, hsa-miR-1915-3p, hsa-miR-519b-3p, hsa-miR-6791-5p, hsa-miR-34c-5p, hsa-miR-1267, hsa-miR-153-5p,
hsa-miR-519d-3p, hsa-miR-153-3p, hsa-miR-619-5p, hsa-miR-6860, hsa-miR-5189-5p, hsa-miR-6742-3p, hsa-miR-6727-3p, hsa-miR-149-5p, hsa-miR-6074, hsa-miR-4507, hsa-miR-518a-5p, hsa-miR-335-5p, hsa-miR-660-3p, hsa-miR-7844-5p, hsa-miR-548ap-3p, hsa-miR-3609, hsa-miR-7156-3p, hsa-miR-506-3p, hsa-miR-432-5p, hsa-miR-4789-5p, hsa-miR-194-5p, hsa-miR-21-5p, hsa-miR-6855-3p, hsa-miR-3148, hsa-miR-3160-5p,
hsa-miR-6791-3p, hsa-miR-491-3p, hsa-miR-1304-3p, hsa-miR-208a-5p, hsa-miR-1298-5p, hsa-miR-4438, hsa-miR-6831-5p, hsa-miR-3927-3p, hsa-let-7c-5p, hsa-miR-411-3p, hsa-miR-93-5p, hsa-miR-6501-5p, hsa-miR-98-5p, hsa-miR-4529-3p, hsa-miR-412-3p, hsa-miR-3196, hsa-miR-19a-3p, hsa-miR-498-5p, hsa-miR-4795-5p, hsa-miR-3973, hsa-miR-3180, hsa-miR-5010-3p, hsa-miR-193a-3p, hsa-miR-421, hsa-miR-127-5p,
hsa-miR-92a-2-5p, hsa-miR-5090, hsa-miR-4511, hsa-miR-548t-3p, hsa-miR-513b-5p, hsa-miR-212-3p, hsa-miR-504-3p, hsa-miR-8089, hsa-miR-548ar-3p, hsa-miR-548aj-5p, hsa-miR-5009-5p, hsa-miR-3192-3p, hsa-miR-6875-3p, hsa-miR-6826-3p, hsa-let-7g-5p, hsa-miR-4697-5p, hsa-miR-6787-3p, hsa-miR-548ay-5p, hsa-miR-3185, hsa-miR-143-3p, hsa-miR-5196-3p, hsa-miR-548am-3p, hsa-miR-8064, hsa-miR-1343-3p, hsa-miR-216b-3p,
hsa-miR-6807-3p, hsa-miR-548n, hsa-miR-5683, hsa-miR-6764-5p, hsa-miR-4691-5p, hsa-miR-3135b, hsa-miR-510-3p, hsa-miR-581, hsa-miR-1976, hsa-miR-4524b-3p, hsa-miR-1264, hsa-miR-6747-3p, hsa-miR-1285-3p, hsa-miR-548aw, hsa-miR-5007-3p, hsa-miR-377-5p, hsa-miR-548ak, hsa-miR-548ah-5p, hsa-miR-6846-5p, hsa-miR-337-3p, hsa-miR-6839-3p, hsa-miR-379-3p, hsa-miR-484, hsa-miR-4463, hsa-miR-3621,
hsa-miR-6778-3p, hsa-miR-1306-5p, hsa-miR-4700-5p, hsa-miR-3646, hsa-miR-4499, hsa-miR-7702, hsa-miR-4762-3p, hsa-miR-561-3p, hsa-miR-7843-3p, hsa-miR-4772-3p, hsa-miR-6787-5p, hsa-miR-148b-3p, hsa-miR-6852-5p, hsa-miR-744-3p, hsa-miR-30c-5p, hsa-miR-145-5p, hsa-miR-7151-3p, hsa-miR-7159-5p, hsa-miR-24-3p, hsa-miR-7153-3p, hsa-miR-548s, hsa-miR-197-3p, hsa-miR-939-5p, hsa-miR-4699-3p, hsa-miR-92a-1-5p,
hsa-miR-663a, hsa-miR-548aq-5p, hsa-miR-4704-3p, hsa-miR-7160-5p, hsa-miR-8058, hsa-miR-548f-5p, hsa-miR-8084, hsa-miR-892b, hsa-miR-505-3p, hsa-miR-6825-5p, hsa-miR-4423-5p, hsa-miR-3666, hsa-miR-151a-3p, hsa-miR-497-3p, hsa-miR-548az-3p, hsa-miR-20a-3p, hsa-miR-3187-5p, hsa-miR-202-5p, hsa-miR-4513, hsa-miR-548ae-3p, hsa-miR-6881-3p, hsa-miR-3945, hsa-miR-217-5p, hsa-miR-1224-3p, hsa-miR-3940-5p,
hsa-miR-186-5p, hsa-miR-7162-3p, hsa-miR-375-3p, hsa-miR-199a-5p, hsa-miR-548ar-5p, hsa-miR-548x-3p, hsa-miR-3190-3p, hsa-miR-4740-5p, hsa-miR-4755-3p, hsa-miR-4447, hsa-miR-502-5p, hsa-miR-548d-5p, hsa-miR-4635, hsa-miR-939-3p, hsa-miR-3943, hsa-miR-4786-3p, hsa-miR-6077, hsa-miR-5787, hsa-miR-30d-5p, hsa-miR-205-5p, hsa-miR-214-3p, hsa-miR-3974, hsa-miR-3187-3p, hsa-miR-331-3p, hsa-miR-6783-3p,
hsa-miR-4756-3p, hsa-miR-6815-3p, hsa-miR-100-5p, hsa-miR-6124, hsa-miR-7-2-3p, hsa-miR-548ap-5p, hsa-miR-93-3p, hsa-miR-545-3p, hsa-miR-7-1-3p, hsa-miR-124-3p, hsa-miR-4295, hsa-miR-4781-3p, hsa-miR-4430, hsa-miR-3155a, hsa-miR-548j-3p, hsa-miR-130b-3p, hsa-miR-1343-5p, hsa-miR-6086, hsa-miR-525-3p, hsa-miR-597-5p, hsa-miR-448, hsa-miR-548h-5p, hsa-miR-3133, hsa-miR-656-5p, hsa-miR-615-3p,
hsa-miR-548m, hsa-let-7f-5p, hsa-miR-6775-5p, hsa-miR-6736-3p, hsa-miR-548aa, hsa-miR-218-5p, hsa-miR-187-3p, hsa-miR-559, hsa-miR-519c-3p, hsa-miR-548a-3p, hsa-miR-4524a-3p, hsa-miR-1-3p, hsa-miR-1468-3p, hsa-miR-1202, hsa-miR-3141, hsa-miR-4505, hsa-miR-588, hsa-miR-548a-5p, hsa-miR-193b-3p, hsa-miR-4663, hsa-miR-4714-3p, hsa-miR-520g-3p, hsa-miR-301a-3p, hsa-miR-1288-3p, hsa-miR-1260b,
hsa-miR-2113, hsa-miR-4435, hsa-miR-505-5p, hsa-miR-1208, hsa-miR-4458, hsa-miR-4515, hsa-miR-3934-5p, hsa-miR-6862-5p, hsa-miR-548x-5p, hsa-miR-1269b, hsa-miR-1260a, hsa-miR-452-5p, hsa-miR-548aq-3p, hsa-miR-4667-5p, hsa-miR-4761-5p, hsa-miR-223-3p, hsa-miR-744-5p, hsa-miR-4776-3p, hsa-miR-4272, hsa-miR-548am-5p, hsa-miR-582-3p, hsa-miR-526b-3p, hsa-miR-208b-5p, hsa-miR-4722-3p, hsa-miR-3652,
hsa-miR-548ah-3p, hsa-miR-6848-5p, hsa-miR-548o-3p, hsa-miR-17-5p, hsa-miR-6818-5p, hsa-miR-1269a, hsa-miR-122-5p, hsa-miR-612, hsa-miR-1244, hsa-miR-6795-3p, hsa-miR-4539, hsa-miR-4726-3p, hsa-miR-296-3p, hsa-miR-587, hsa-miR-6506-5p, hsa-miR-6833-5p, hsa-miR-4529-5p, hsa-miR-4728-3p, hsa-miR-1323, hsa-miR-6758-5p, hsa-miR-212-5p, hsa-miR-19b-3p, hsa-miR-454-3p, hsa-miR-551b-5p, hsa-let-7b-5p,
hsa-miR-548c-3p, hsa-miR-4650-3p, hsa-miR-4701-5p, hsa-miR-548y, hsa-miR-539-5p, hsa-miR-148a-3p, hsa-miR-3662, hsa-miR-30e-5p, hsa-miR-1272, hsa-miR-4500, hsa-miR-548as-5p, hsa-miR-6829-3p, hsa-miR-32-5p, hsa-miR-5193, hsa-miR-6799-5p, hsa-miR-548f-3p, hsa-let-7e-5p, hsa-miR-4480, hsa-miR-125b-5p, hsa-miR-1281, hsa-miR-3175, hsa-miR-4292, hsa-miR-5582-3p, hsa-miR-92b-3p, hsa-miR-132-3p
